Ctenomys leucodon: curated Gene Ontology annotations
Source: UniProt-GOA
Evidence codes: ISS sequence or structural similarity

mitochondrial inner membrane (cellular component, GO:0005743)
- MT-CYB (Cytochrome b): located in, ISS
